Organism: Homo sapiens
Source: Enrichr library Rummagene signatures
Set type: gene sets mined from supplementary tables of open-access papers
Resource: https://rummagene.com/

Labelled down (88):
- JUP (junction plakoglobin)
- IMP3 (IMP U3 small nucleolar ribonucleoprotein 3)
- AFP (alpha fetoprotein)
- ARL11 (ARF like GTPase 11)
- LYZ (lysozyme)
- ZNF775 (zinc finger protein 775)
- ECI1 (enoyl-CoA delta isomerase 1)
- ABL2 (ABL proto-oncogene 2, non-receptor tyrosine kinase)
- CCDC40 (coiled-coil domain 40 molecular ruler complex subunit)
- HASPIN (histone H3 associated protein kinase)
- GEMIN7 (gem nuclear organelle associated protein 7)
- POLR1A (RNA polymerase I subunit A)
- OLR1 (oxidized low density lipoprotein receptor 1)
- AP3M1 (adaptor related protein complex 3 subunit mu 1)
- TFAP4 (transcription factor AP-4)
- BMI1 (BMI1 proto-oncogene, polycomb ring finger)
- RNF144B (ring finger protein 144B)
- IGDCC3 (immunoglobulin superfamily DCC subclass member 3)
- MAFK (MAF bZIP transcription factor K)
- ELP2 (elongator acetyltransferase complex subunit 2)
- SLC35E3 (solute carrier family 35 member E3)
- SHLD2 (shieldin complex subunit 2)
- BAHCC1 (BAH domain and coiled-coil containing 1)
- NEURL1 (neuralized E3 ubiquitin protein ligase 1)
- MOSPD2 (motile sperm domain containing 2)
- NTAN1 (N-terminal asparagine amidase)
- UCKL1 (uridine-cytidine kinase 1 like 1)
- ZNF395 (zinc finger protein 395)
- KIF23 (kinesin family member 23)
- CD9 (CD9 molecule)
- IAH1 (isoamyl acetate hydrolyzing esterase 1 (putative))
- TNS4 (tensin 4)
- TYW2 (tRNA wybutosine-synthesizing protein 2)
- ZCCHC3 (zinc finger CCHC-type containing 3)
- PRRC2B (proline rich coiled-coil 2B)
- SACK1H (scaffolding CK1 anchoring protein H)
- DCDC2B (doublecortin domain containing 2B)
- DET1 (DET1 partner of COP1 E3 ubiquitin ligase)
- THBD (thrombomodulin)
- KLHL6 (kelch like family member 6)
- SLC25A28 (solute carrier family 25 member 28)
- COMMD3-BMI1 (COMMD3-BMI1 readthrough)
- FASTKD3 (FASTK mitochondrial RNA regulator 3)
- TAP1 (transporter 1, ATP binding cassette subfamily B member)
- TCIM (transcriptional and immune response regulator)
- MDP1 (magnesium dependent phosphatase 1)
- VSIG10L (V-set and immunoglobulin domain containing 10 like)
- FAM78A (family with sequence similarity 78 member A)
- RPL35A (ribosomal protein L35a)
- UBIAD1 (UbiA prenyltransferase domain containing 1)
- CLEC1B (C-type lectin domain family 1 member B)
- BCL6B (BCL6B transcription repressor)
- FZD7 (frizzled class receptor 7)
- STOM (stomatin)
- DNAJA3 (DnaJ heat shock protein family (Hsp40) member A3)
- SVBP (small vasohibin binding protein)
- TMCC3 (transmembrane and coiled-coil domain family 3)
- ZC3H7A (zinc finger CCCH-type containing 7A)
- UTP20 (UTP20 small subunit processome component)
- PLAG1 (PLAG1 zinc finger)
- NUPR1 (nuclear protein 1, transcriptional regulator)
- SPPL3 (signal peptide peptidase like 3)
- ANO10 (anoctamin 10)
- CDC25B (cell division cycle 25B)
- DENND2B (DENN domain containing 2B)
- PECR (peroxisomal trans-2-enoyl-CoA reductase)
- PHTF2 (putative homeodomain transcription factor 2)
- USF2 (upstream transcription factor 2, c-fos interacting)
- SLAMF9 (SLAM family member 9)
- ANGEL1 (angel homolog 1)
- ADGRG5 (adhesion G protein-coupled receptor G5)
- CTNS (cystinosin, lysosomal cystine transporter)
- XYLB (xylulokinase)
- CCNJ (cyclin J)
- PAOX (polyamine oxidase)
- KCNJ5 (potassium inwardly rectifying channel subfamily J member 5)
- NSMCE3 (NSE3 component of SMC5/6 complex)
- IFIT3 (interferon induced protein with tetratricopeptide repeats 3)
- CHCHD5 (coiled-coil-helix-coiled-coil-helix domain containing 5)
- DNMBP (dynamin binding protein)
- GALNT7 (polypeptide N-acetylgalactosaminyltransferase 7)
- ACSF2 (acyl-CoA synthetase family member 2)
- SLC7A7 (solute carrier family 7 member 7)
- ISOC2 (isochorismatase domain containing 2)
- TOR1B (torsin family 1 member B)
- PASK (PAS domain containing serine/threonine kinase)
- KCNK13 (potassium two pore domain channel subfamily K member 13)
- GDPD3 (glycerophosphodiester phosphodiesterase domain containing 3)

Gene set: PMC7577179-NIHMS1624874-supplement-1624874 SuppTable1.xls-102 Genes down-Human Symbol
Study: PMC7577179
